regulation of cellular respiration
Candida tropicalis MYA-3404, Gene Ontology annotations

Any process that modulates the frequency, rate or extent of cellular respiration, the enzymatic release of energy from organic compounds.

Identifier: GO:0043457
Parent terms: is a regulation of generation of precursor metabolites and energy
Regulates: regulates cellular respiration
Aspect: biological process
Evidence codes: IEA electronic annotation

Genes annotated directly (1):
- HAP5 (Hap5p): acts upstream of or within, IEA
